GO term: urinary bladder smooth muscle contraction
Species: Mus musculus
Database: Gene Ontology annotations
Description: A process in which force is generated within smooth muscle tissue, resulting in a change in muscle geometry. This process occurs in the urinary bladder. Force generation involves a chemo-mechanical energy conversion step that is carried out by the actin/myosin complex activity, which generates force through ATP hydrolysis. The urinary bladder is a musculomembranous sac along the urinary tract.
Identifier: GO:0014832
Parent terms: is a urinary tract smooth muscle contraction
Child terms with annotated genes: smooth muscle contraction involved in micturition (5)
Aspect: biological process
Evidence codes: IEA electronic annotation; IGI genetic interaction; IMP mutant phenotype; ISO sequence orthology

Genes annotated directly (9):
- Htr7 (5-hydroxytryptamine (serotonin) receptor 7): involved in, ISO
- P2rx3 (purinergic receptor P2X, ligand-gated ion channel, 3): acts upstream of or within, IMP PMID:11069181; IGI with P2rx2 PMID:15961431; IMP PMID:15961431
- Ptger3 (prostaglandin E receptor 3 (subtype EP3)): involved in, ISO
- Htr2a (5-hydroxytryptamine (serotonin) receptor 2A): involved in, ISO; IEA
- Trpa1 (transient receptor potential cation channel, subfamily A, member 1): involved in, ISO; IEA
- Trpv1 (transient receptor potential cation channel, subfamily V, member 1): acts upstream of or within, IMP PMID:12161756
- P2rx2 (purinergic receptor P2X, ligand-gated ion channel, 2): acts upstream of or within, IGI with P2rx3 PMID:15961431; IMP PMID:15961431
- Pla2g6 (phospholipase A2, group VI): involved in, ISO
- Atp2b4 (ATPase, Ca++ transporting, plasma membrane 4): involved in, IMP PMID:16956963

Further genes annotated to more specific terms (3):
- Kcnma1 (potassium large conductance calcium-activated channel, subfamily M, alpha member 1)
- Tacr1 (tachykinin receptor 1)
- Cacna1c (calcium channel, voltage-dependent, L type, alpha 1C subunit)
